# neonatal diabetes mellitus with congenital hypothyroidism

Organism: Caenorhabditis elegans
Source: Alliance of Genome Resources disease annotations
Evidence codes: IEA electronic annotation

A neonatal diabetes that is characterized by intrauterine growth retardation, hypothyroidism and onset of nonimmune diabetes mellitus within the first few weeks of life, and that has material basis in homozygous or compound heterozygous mutations in the GLIS3 gene on chromosome 9p24.

Associated genes (1):
- tra-1 (Sex-determining transformer protein 1): implicated via orthology, IEA based on GLIS3 (Hsa), Glis3 (Mmu)

Identifier: DOID:0060638
Synonyms: NDH; NDH syndrome
Parent terms: is a congenital hypothyroidism; is a autosomal recessive disease; is a neonatal diabetes mellitus
